microRNA set: TMC7
Species: Homo sapiens
Database: miEAA, NPInter mature

microRNAs (3):
hsa-miR-15b-5p hsa-miR-4276 hsa-miR-564
